Organism: Homo sapiens
Source: Enrichr library Jensen COMPARTMENTS
Set type: proteins located in a subcellular compartment
Resource: http://compartments.jensenlab.org/

Genes (62):
- RPS2 (ribosomal protein S2)
- RPS18 (ribosomal protein S18)
- RPS19 (ribosomal protein S19)
- MRPS18B (mitochondrial ribosomal protein S18B)
- RPS27A (ribosomal protein S27a)
- MRPS22 (mitochondrial ribosomal protein S22)
- MRPS31 (mitochondrial ribosomal protein S31)
- RPS14 (ribosomal protein S14)
- RPS27 (ribosomal protein S27)
- RPS20 (ribosomal protein S20)
- RPS27L (ribosomal protein S27 like)
- MRPS16 (mitochondrial ribosomal protein S16)
- MRPS26 (mitochondrial ribosomal protein S26)
- MRPS15 (mitochondrial ribosomal protein S15)
- RPS3A (ribosomal protein S3A)
- MRPS5 (mitochondrial ribosomal protein S5)
- RPS4Y2 (ribosomal protein S4 Y-linked 2)
- RPS8 (ribosomal protein S8)
- MRPS24 (mitochondrial ribosomal protein S24)
- RPS11 (ribosomal protein S11)
- RPS15A (ribosomal protein S15a)
- MRPS17 (mitochondrial ribosomal protein S17)
- MRPS21 (mitochondrial ribosomal protein S21)
- RPS21 (ribosomal protein S21)
- MRPL42 (mitochondrial ribosomal protein L42)
- RPS4X (ribosomal protein S4 X-linked)
- RPS6 (ribosomal protein S6)
- MRPS9 (mitochondrial ribosomal protein S9)
- RPS26 (ribosomal protein S26)
- RPS15 (ribosomal protein S15)
- RPS5 (ribosomal protein S5)
- KGD4 (alpha-ketoglutarate dehydrogenase subunit 4)
- RPS16 (ribosomal protein S16)
- MRPS6 (mitochondrial ribosomal protein S6)
- DAP3 (death associated protein 3)
- RPS24 (ribosomal protein S24)
- MRPS33 (mitochondrial ribosomal protein S33)
- RPS4Y1 (ribosomal protein S4 Y-linked 1)
- RPS25 (ribosomal protein S25)
- MRPS7 (mitochondrial ribosomal protein S7)
- RACK1 (receptor for activated C kinase 1)
- MRPS14 (mitochondrial ribosomal protein S14)
- MRPS18C (mitochondrial ribosomal protein S18C)
- RPS9 (ribosomal protein S9)
- RPS7 (ribosomal protein S7)
- RPS17 (ribosomal protein S17)
- FAU (FAU ubiquitin like and ribosomal protein S30 fusion)
- HBA1 (hemoglobin subunit alpha 1)
- MRPS18A (mitochondrial ribosomal protein S18A)
- MRPS28 (mitochondrial ribosomal protein S28)
- RPS28 (ribosomal protein S28)
- MRPS12 (mitochondrial ribosomal protein S12)
- MRPS35 (mitochondrial ribosomal protein S35)
- RPS12 (ribosomal protein S12)
- MRPS11 (mitochondrial ribosomal protein S11)
- RPS10 (ribosomal protein S10)
- RPS23 (ribosomal protein S23)
- RPS3 (ribosomal protein S3)
- MRPS2 (mitochondrial ribosomal protein S2)
- RPSA (ribosomal protein SA)
- RPS13 (ribosomal protein S13)
- RPS29 (ribosomal protein S29)

Set: Small ribosomal subunit
